microRNA set: translational elongation (GO:0006414)
Species: Mus musculus
Database: miEAA, GO Annotations indirect mature

microRNAs (20):
- mmu-miR-466n-3p
- mmu-miR-434-3p
- mmu-miR-467g
- mmu-miR-466d-3p
- mmu-miR-466e-3p
- mmu-miR-149-5p
- mmu-miR-17-5p
- mmu-miR-669f-3p
- mmu-miR-465a-3p
- mmu-miR-7b-5p
- mmu-miR-669m-3p
- mmu-miR-343
- mmu-miR-211-5p
- mmu-miR-466a-3p
- mmu-miR-297b-3p
- mmu-miR-204-5p
- mmu-miR-125b-2-3p
- mmu-miR-9-5p
- mmu-miR-465b-3p
- mmu-miR-465c-3p
